Organism: Homo sapiens
Source: miEAA, GO Annotations indirect mature

microRNAs (9):
- hsa-miR-142-5p
- hsa-miR-186-5p
- hsa-miR-3133
- hsa-miR-32-3p
- hsa-miR-335-5p
- hsa-miR-340-5p
- hsa-miR-4311
- hsa-miR-492
- hsa-miR-5590-3p

microRNA set: bile acid conjugation (GO:0002152)
